Disease: Phyllodes Tumor
Species: Homo sapiens
Database: Rat Genome Database disease ontology annotations
Description: A type of connective tissue neoplasm typically arising from intralobular stroma of the breast. It is characterized by the rapid enlargement of an asymmetric firm mobile mass. Histologically, its leaf-like stromal clefts are lined by EPITHELIAL CELLS. Rare phyllodes tumor of the prostate is also known.
Identifier: DOID:9004240
Synonyms: cystosarcoma phyllodes; cystosarcoma phylloides; phyllodes tumors
Parent terms: is a sarcoma
Child terms with annotated genes: prostate malignant phyllodes tumor (1)
Evidence codes: EXP inferred from experiment; IEP expression pattern

Genes annotated directly (17):
- CDKN1A (cyclin dependent kinase inhibitor 1A): severity, IEP PMID:17090194
- CTNNB1 (catenin beta 1): IEP PMID:12898599
- EGFR (epidermal growth factor receptor): disease progression, IEP PMID:11206334
- ERBB3 (erb-b2 receptor tyrosine kinase 3): disease progression, IEP PMID:11206334
- ERBB4 (erb-b2 receptor tyrosine kinase 4): disease progression, IEP PMID:11206334
- FLNA (filamin A): EXP from CTD PMID:26437033
- HIF1A (hypoxia inducible factor 1 subunit alpha): severity, IEP PMID:16168127
- KIT (KIT proto-oncogene, receptor tyrosine kinase): severity, IEP PMID:15044924
- KMT2D (lysine methyltransferase 2D): EXP from CTD PMID:26437033
- MED12 (mediator complex subunit 12): EXP from CTD PMID:26437033
- NOS3 (nitric oxide synthase 3): IEP PMID:15917410
- PCNA (proliferating cell nuclear antigen): disease progression, IEP PMID:10374321
- RARA (retinoic acid receptor alpha): EXP from CTD PMID:26437033
- RB1 (RB transcriptional corepressor 1): severity, IEP PMID:15981808
- SETD2 (SET domain containing 2, histone lysine methyltransferase): EXP from CTD PMID:26437033
- TFRC (transferrin receptor): IEP PMID:2174150
- TP53 (tumor protein p53): disease progression, IEP PMID:16889904

Further genes annotated to more specific terms (1):
KLK3
